Organism: Homo sapiens
Source: DGIdb

Targets (6):
- ADAMTSL4-AS1 (ADAMTSL4 antisense RNA 1): TTD
- BCL2 (BCL2 apoptosis regulator): inhibitor; GuideToPharmacology, TALC, TTD, TdgClinicalTrial
- BCL2L1 (BCL2 like 1): inhibitor; GuideToPharmacology, TTD
- BRAF (B-Raf proto-oncogene, serine/threonine kinase): JAX-CKB
- MCL1 (MCL1 apoptosis regulator, BCL2 family member): inhibitor; GuideToPharmacology
- NRAS (NRAS proto-oncogene, GTPase): JAX-CKB

Compound: OBATOCLAX
